# sequence-specific mRNA binding

Organism: Aspergillus nidulans FGSC A4
Source: Gene Ontology annotations
Aspect: molecular function
Evidence codes: IBA biological aspect of ancestor; IEA electronic annotation

Binding to messenger RNA (mRNA) of a specific nucleotide composition or a specific sequence motif.

Genes annotated directly (1):
- ANIA_08853 (translation termination factor snpA): enables, IBA

Genes annotated directly: enables, IEA (10):
ANIA_00046, ANIA_01380, ANIA_01913, ANIA_03702, ANIA_05662, ANIA_07479, ANIA_08867, ANIA_10195, ANIA_10475, dps1

Identifier: GO:1990825
Parent terms: is a mRNA binding
